microRNA set: toll-like receptor TLR6:TLR2 signaling pathway (GO:0038124)
Species: Mus musculus
Database: miEAA, GO Annotations indirect mature

microRNAs (9):
- mmu-miR-124-3p
- mmu-miR-329-3p
- mmu-miR-362-3p
- mmu-miR-466f-3p
- mmu-miR-466q
- mmu-miR-467f
- mmu-miR-5627-5p
- mmu-miR-669c-3p
- mmu-miR-7017-5p
